Gene list: GRACILE syndrome ORPHA:53693
Species: Homo sapiens
Database: Enrichr library Orphanet Augmented 2021
Set type: genes associated with a disease
Resource: http://www.orphadata.org/

Genes (101):
AAAS, AAMP, AARSD1, AHCY, AIMP2, ALG3, ALKBH2, ARMC6, AUP1, BCS1L, BYSL, C19orf48P, CCDC51, CCDC86, CCT3, CCT7, CDPF1, CYC1, DCTPP1, DDX56, DPAGT1, DPH2, EEF2KMT, EIF3I, ELP5,
EMC9, ERAL1, EXOSC5, FARSA, FASTKD4, GTF2H4, HAX1, HGH1, HMBS, HSD17B10, IDH3B, IFRD2, IMP4, IMPDH2, IPO4, ITPA, MCRS1, METTL1, MRM1, MRPL11, MRPL12, MRPL2, MRPL21, MRPL24, MRPL37,
MRPL38, MRPL58, MRPL9, MRPS2, MRTO4, MSTO1, NAXE, NDUFV1, NHP2, NOB1, NOC2L, NOP16, NOP2, NOP56, NPM3, NR2C2AP, PAM16, PDCD2L, PES1, PHB1, PMPCA, POLD2, POP7, PPIH, PRMT5,
PRPF31, PSMB4, PSMC3, RNF25, RRP9, SARS2, SCAMP3, SFXN4, SHMT2, SLC5A6, SMYD5, STOML2, TARBP2, TMEM147, TMEM161A, TMEM177, TMX2, TRAP1, TRMT1, TUFM, TWNK, WDR46, WDR77, WRAP53, YIF1A,
ZC3HC1
